Gene list: inferior frontal gyrus, orbital part, right
Species: Homo sapiens
Database: Harmonizome dataset Allen Brain Atlas Adult Human Brain Tissue Gene Expression Profiles
Set type: tissue
Association: gene-tissue associations by differential expression of gene across tissues
Measurement: gene expression by microarray

High expression (172):
SOWAHB, GRXCR2, ASPM, TPK1, ARG1, LRCOL1, SPATA31C1, FOSL1, CTU1, KLHL14, LOC646548, OSTN, P2RY6, LINC00470, GDPGP1, TNNT2, COA7, H4C6, SH2D1B, OR2M1P, KCNH5, WDR86-AS1, DTL, HTR3B, HAPLN3,
COL20A1, GID4, H4C11, TBC1D7, H4C12, SYT13, C1QTNF7, MCMDC2, FAM110C, FGF18, LOC727916, EHD2, ANTKMT, RNF38, FHL3, HGF, OR8H3, MCHR2, PRTN3, MEDAG, TMEM160, BEAN1, EGFL7, SPATA22, TRMT10C,
BMP8B, NANOS3, CCDC137, RNF215, IQGAP3, RABIF, OTOGL, GK3, RHCG, SATB2-AS1, ESS2, C12orf42, INGX, ETV4, GALNT1, MT3, ACOT2, TICAM1, SLC6A20, KRT14, ZNF425, WDR24, TCERG1L, SPIRE1, METAP1,
OVOL2, GJD4, SYNPO2, DEFA5, YPEL5, GRM2, PLXNA1, ANGPTL8, CDK1, CACNG7, CBLN2, UBE2W, TINAG, STEAP1, TPRX1, GRIN3A, UBE3D, LOC440792, ADM5, CNTN5, AMIGO1, NR1H3, KRT1, C12orf43, DKK2,
ZNF48, ENDOG, KRT16P2, WWC2-AS2, METTL21A, GPA33, LOC100287728, ADTRP, CLPB, C19orf73, THEMIS, EPHA5, DTX1, CERS6, ASB2, STYK1, TMEM200C, LCN15, WNT7A, SDK1, FBXO40, ZSWIM3, SPIC, BRI3BP, SPACA1,
NAT14, GEMIN6, HRK, ACADS, CDC6, RNF19A, CABYR, NXPH2, DES, SFRP5, CDH13, PKNOX2, TMEM150C, PDE8B, PRSS16, BASP1-AS1, POLDIP2, CRACR2A, TNFRSF11A, TM6SF1, CHST7, TMEM170B, MED15, ANKRD9, KRT5,
LRFN2, POU6F2, PDLIM1, RPP40, TNPO2, MMP23A, CXCL14, RS1, KY, RNF208, LAGE3, TMIE, TENT5B, PPP1R26, GPR20, COQ7, SARS2, CACNG8, TEX47, BAIAP2L2, TESPA1, FAXC

Low expression (602):
TEKT3, MTMR11, PCMTD2, LINC00921, HEXA-AS1, TNFRSF10C, CD300A, PLG, SRSF3, PODN, DUS3L, MICAL2, GREB1L, BCL2L10, GAPDHS, KRTAP5-8, OSBPL11, ARFGAP2, GCK, OR2C1, NUP188, PHC1, LOC729839, ANKRD36BP1, UVSSA,
FATE1, R3HDML, POTEI, PRMT3, CLEC1A, PRCD, PLEKHG4, NLRP1, FLJ37201, TTLL9, OR5F1, ANPEP, PLK4, KCNE3, MAP1LC3C, SETD5, SLC7A7, KDELR3, ABCA4, PNPLA5, ZNF274, H6PD, GJA10, CLDN22, FBXL19-AS1,
ESM1, TRIM64EP, TTC7A, CBR4, KLHL33, SMCHD1, CALCA, CCDC66, SLC16A4, OR8H2, KRTAP5-9, MLLT1, GPX5, RUFY3, TPT1P13, ZNF300, CD93, CPA4, PIWIL2, ADGRG5, KLF14, OR51S1, PPP4R1, CD19, PHF5A,
SLC10A7, ZNF765, ASMT, OMD, LACTBL1, ELMOD2, PANX3, TNMD, OR2AG2, DENND4B, OR4K2, TMEM272, LINC01061, WDR81, OR6Q1, HOXC5, LOC100131532, PTPN7, TLR10, LBX2, DNAJB7, LOC728100, PCGF2, TTC16, QSOX2,
IGFL3, SON, ZACN, FOXB1, KRTAP23-1, KRABD1, ALKBH5, NEK9, ITIH3, DDC, MYL4, MYOG, LOC100132249, JCHAIN, NEK8, ZBTB49, TBC1D3P5, H3C11, CARF, TBC1D10B, OSTCP1, SPMIP4, LOC644135, CCDC61, ASAH1,
SSTR5, MLH3, GPR84, PIGC, MED12, SLC6A16, LTBP2, HNRNPK, SAMD3, CLEC9A, JADE3, SLC5A12, HERC3, FFAR3, ASF1B, EIF2AK3, MYL3, TRIM74, TAS2R20, OR5M9, PATE3, KRTAP9-4, SBSN, EZHIP, OR7G1,
SLC22A1, OR6C65, TMED7, KRTAP9-2, CASP2, ZNF578, ZNF623, C22orf46P, STAC3, VSTM2B, DLK1, TTC31, ZNF185, OR10W1, EEF1A1P32, DPH6, PCED1A, TOGARAM2, C10orf67, LINC01002, ITPRIP, FERMT3, SVOPL, CCDC69, SLC35G4,
TRAIP, PDIA6, SLC4A5, PLAT, TGIF2, WDR53, NPW, NLRC5, DNAH10, ZNF761, GPR27, USP54, KLK14, PELP1, KRT18P55, SEC24A, EEF1A1P12, TEKT4P2, DRC3, NR1I3, MS4A6A, LCA5L, KIF20A, NME8, SLC43A3,
ZNF676, SLC10A5, INHBE, HORMAD2, OR7E91P, SFPQ, TRIM55, CELA2B, DNAJC9, SFT2D3, HPX, POM121L12, NUDT19, RNF20, IST1, ZNF76, NEUROG2, ADAMTS7P3, KRT8P45, BET1, LOC100286895, UEVLD, SINHCAF, NGFR, KRTAP4-12,
OR5A1, SOCS6, ZBTB39, IFNAR2, C2orf42, ZNF705A, AIDA, PDZK1, SLC18A1, GEMIN8P4, RWDD4, XPNPEP3, EFCAB12, NEDD1, ACTG1P4, LINGO4, TMEM80, KLHL1, CXCR2P1, RBM28, OR2W3, ARID2, RELA, SVEP1, KCNJ13,
CCT8, DRD2, FER1L5, IRX6, POC5, ANGPTL7, HLA-G, SLC5A10, PATZ1, PLIN1, LOC286359, SOCS3, HNRNPU, OR2T1, SPOCK2, DARS2, RBM7, ARHGAP27, ZNF114, GABRR3, GABPA, FLYWCH2, MCM9, ITGB2, GBA3,
MGA, SPAG1, KIAA1143, SLC25A35, GPR150, EGFL8, CMTM2, PSMA2, PPP1R18, C20orf204, PKD1L2, KRTAP10-5, TEDAR, ZNF99, SPANXA2-OT1, C18orf15, KRT7, LINC02249, DND1P1, TNFRSF8, SOCS4, INO80, RAG1, HOMEZ, SEC24B,
ATP13A5, PTGER2, KRTAP10-8, DCT, NOD2, DERL1, CA3, SPINT3, CIMAP1A, ZNF2, BEND3P3, ABO, H2BC21, LOC100130093, LOC100288788, PCDHGB7, NCBP1, ZNF766, KRTAP12-2, TNFAIP3, ALPK1, CCDC40, NBPF1, DNAJB11, ACP7,
UBA6, GPR157, BEST4, PABPC3, NCR2, KRTAP9-8, THSD4, CTDSP1, METTL3, GORASP1, PSORS1C2, SPACA3, ZNF595, MYRFL, GPX2, ADAMDEC1, ZNF430, PCMTD1, CAPN8, ZHX2, LUM, SUN5, RARG, LPXN, LDHAL6A,
WFDC10A, HCG27, CTTN, ZBTB9, SLC52A3, EQTN, ST13, RAET1K, HLA-K, KIAA1958, IL17RE, CHD1L, SEMA4B, GPR119, ITIH1, C12orf60, ATAD3C, PRDM6, LARGE2, TPT1-AS1, ERVW-1, SRSF2, CCDC17, ADAR, RIPK3,
PTGS1, HRCT1, SPAM1, DEFB118, ZNF714, FLJ43681, BLTP3A, ZCCHC7, TFF2, LOC644794, FLJ45079, SH3BP2, ACE, IPO4, CAPN10, OR7E5P, LRCH3, IDH1, CATSPER3, IL18, ASB12, UNG, FAIM, OTP, OR14A16,
LAPTM4A, RCE1, SUN3, LOC284009, BUD13, DHRS4L1, TMEM129, SRRM1, ABCG1, HMGCS2, ZNF208, NTMT2, WDR5B, GLMP, GNRH1, GGT3P, KPRP, LOC440181, TPH1, SMR3A, SPATA32, CDK5RAP2, MYADM, SLC16A11, H1-6,
FAT2, SRSF6, NOBOX, SNHG17, NEBL, SF1, SSU72P1, TSPAN11, STMND1, TMEM253, DEFB135, OR5V1, HS3ST3A1, NUP205, SLC5A5, RBM39, LOC646670, ASB16-AS1, TREML1, SMG6, TPT1P8, LOC339059, OR2M3, XKR8, ZDHHC15,
DEFB123, HAUS8, CCT5, OR8B12, PLA2G10, ZNF655, SLC46A1, DIRC1, MOV10, TMCO4, CDK3, APLF, TULP3, ZNF431, C1QTNF3, OR1L4, FOXR1, GLTPD2, CLEC4A, SERPINE1, HTR1B, KRTAP5-2, GFOD3P, MIA, LMAN1,
SLAMF1, ZNF420, DICER1, VTN, SERPINA3, LOC731157, ARHGEF15, RPL3L, LOC100507530, OR52E8, PXDC1, NHERF2, USP49, GUSBP1, SLFN11, MYCBP, SYVN1, AKR1B10P1, AQR, CFAP43, SOS2, TSNARE1, OXER1, MAPKAPK2, KCNK7,
EFNA1, PHETA2, APOA4, H3-4, C15orf40, ZNF300P1, TALDO1, IL1B, SGPP2, PEAR1, CSNK1A1L, MICB, UPB1, ARIH2, OR13C4, ADPGK, EPB41L4A-AS2, ENTR1P2, ACOT12, DDO, NSUN7, HCN3, SLC14A2, TSPAN1, KRT19,
ZCWPW1, PDCD4, ASB10, SUGT1P1, CLEC4M, CEP85, CNTROB, IRAK3, HLA-DMB, HLA-DOB, PSG11, HMGA2, CEACAM1, RBM12B-AS1, FBXO42, ROM1, NOP56P2, SHQ1, TNS2, XPO6, CHST11, ESRP2, FCRL5, SYT9, LINC00997,
OR4D2, TTPA, LOC100130256, HBP1, ZNF600, SFXN1, PI4K2B, DHX29, NXF2, RNF222, PDE12, CCL14, CP, RERE, NPM1, LRRC10, AOC3, S100A13, GNRHR2, FAM114A1, CBFB, STAC, FOXN2, CEACAM20, ATP1B4,
PRIMA1, RAB2B, POLR3G, CTAGE9, TIGD1, SLC25A21-AS1, MAPT-AS1, NYX, PIWIL4, OR52R1, SPDYE2, LINC00265, GCNT2, SMCR5, BAGE3, CHST4, BMS1P1, TCL6, CD151, SGK1, LOC284648, OR2B2, ACBD3, RCOR3, AGBL2,
LRCH2, KRTAP1-3
